snRNA export from nucleus
Dictyostelium discoideum, Gene Ontology annotations

The directed movement of snRNA from the nucleus to the cytoplasm.

Identifier: GO:0006408
Synonyms: snRNA export from cell nucleus; snRNA export out of nucleus; snRNA transport from nucleus to cytoplasm; snRNA-nucleus export
Parent terms: is a RNA export from nucleus; is a snRNA transport
Aspect: biological process
Evidence codes: IEA electronic annotation

Genes annotated directly (1):
- DDB_G0292662 (hypothetical protein): involved in, IEA
